Organism: Homo sapiens
Source: miEAA, NPInter mature

microRNAs (7):
hsa-miR-487a-3p hsa-miR-141-3p hsa-miR-21-3p hsa-miR-154-3p hsa-miR-590-3p hsa-miR-200a-5p hsa-miR-369-3p

microRNA set: NONHSAG002572
